Butafenacil
Homo sapiens, DSigDB

Evidence: PubChem bioassay activity

Targets (2):
- ESR1 (estrogen receptor 1): Potency 26.7793 uM; ER Potency (uM) 36.4026 uM
- AR (androgen receptor): Ratio Potency (uM) 10.7519 uM
